# diabetes, type 2; diabetes, type 1

Organism: Homo sapiens
Source: Harmonizome dataset GAD Gene-Disease Associations
Set type: disease
Association: gene-disease associations curated from genetic association studies
Measurement: genetic association by data aggregation from genome-wide association and other genetic association studies

disease cluster belonging to disease group unknown (Genetic Association Database)

Genes (17):
CD38, CTLA4, HLA-A, HLA-B, HLA-C, HLA-DQA1, HLA-DQB1, HLA-DRB1, HNF1A, IRS1, KCNJ11, LCT, MICA, NEUROD1, PAX4, PON2, PPARG
